GO term: cellular response to reactive nitrogen species
Species: Macaca mulatta
Database: Gene Ontology annotations
Description: Any process that results in a change in state or activity of a cell (in terms of movement, secretion, enzyme production, gene expression, etc.) as a result of a reactive nitrogen species stimulus.
Identifier: GO:1902170
Parent terms: is a cellular response to nitrogen compound
Aspect: biological process
Evidence codes: IEA electronic annotation

Genes annotated directly (1):
- THAP4 (THAP domain containing 4): involved in, IEA
